Colon KM-12 BTO:0003172 P003820
Homo sapiens, Enrichr library ProteomicsDB 2020

Set type: proteins with high abundance in a cell line or tissue by mass spectrometry
Resource: https://www.proteomicsdb.org/

Genes (297):
PDIA4 CCT6B NFU1 OXR1 ARHGAP39 LAMP1 SLC25A6 NIPSNAP2 LYST ACBD7 HMGB3 STMN2 CMC2 ANP32B SOX9 TRERF1 ECT2 AARS1 SIK2 TM4SF1 HSD17B10 GCSH BARD1 FUNDC2 GPT2
POP1 FCER1G CREG1 EIF4H PFAS PCNA DNM1 FKBP3 TMEM223 CPAP FLG2 C8orf82 NAT14 KHSRP AK2 TXNDC17 EIF1B NARF NME6 REPIN1 GOT2 OSBP2 UBA1 OAT DDAH2
ACP1 UBE2V1 KRT9 HPDL PHF21A CHST14 ADAT1 AIFM1 GTF2I MCM2 TCHH TIMCC XRN2 MCM4 KRT1 PDGFRB SELENOI GPX2 NUP155 HMGB1 KPNB1 SPR MCM3 USP5 DUT
CUL7 SENP6 RANGRF PPIF MTHFD1 RGL2 CLPX RNF185 CBFA2T2 EDC4 TMX1 MAVS GSTP1 STARD13 CHMP4A ITGB8 COX5A PTGES3 CMIP MIMS2 TMEM33 PLP2 TNRC6C VSNL1 CCNL1
ANP32A GCHFR SPTBN2 PDZD8 SLC1A5 COBL PRDX2 TBX3 PSMF1 NAPB SRCAP KRT10 MT-CO2 GTF2IRD1 PTMS NDEL1 COX19 SLC12A7 KHK HSPA12A AHDC1 TIMELESS SND1 MCM6 FKBP9
ESYT1 ITPA LYRM2 CDK5RAP2 SHMT2 MAPRE1 LIN7C STMN3 RABL3 LARP6 CBFB EMC9 SYT1 MMACHC EEPD1 TTC31 ARMC10 GLB1L2 PSMC3IP PIK3C2G DLD COX6C ARMC7 DGKH GSTK1
MPDU1 NONO HSD17B12 HIP1 METTL5 BTF3 SLC39A1 STRA6 ATP10D PALD1 PRDX3 AGMAT GPN2 PLA2G15 CHDH HACD3 FAM193A NUDT21 TNS3 KRT2 CYB5B TMT1B MAN2A1 C1QBP SUMO2
HIGD1A CTNNB1 PAFAH1B3 EPC1 LMTK2 SNX12 TPPP3 TRAP1 TTC12 CDK6 CDC42 FBXL15 SFPQ YWHAE PDCD5 TPCN1 ALDH18A1 IDE SKP2 HDAC4 EIF4B YWHAG TNRC18 ISOC2 RANBP1
CSPP1 PSPH SNX14 DMD ROBO1 VIL1 LASP1 GANAB ECI1 CASP2 HMGB2 PHF12 POLI NUTF2 AFAP1L2 CFL1 MSH5 POR EEF2 ZBTB2 PDZD11 TIMM17B PUS7 WFS1 CASZ1
SAR1A LRRC20 USP40 ETFB RAB10 TP53 NUDT4 CST7 CGGBP1 IPO5 FKBP11 MACROD1 IPO7 YWHAQ HSPD1 TRMT61A ACADVL TRMT112 PNPT1 MSH2 MCCC2 TTC21B HAUS5 RBP1 ACTN4
SRPRB PDE12 TRIM28 MED25 GNB1 SCO1 EVI5 GOLIM4 KIF4A CEP192 RAB39A FUBP1 PCBD1 ARL6IP1 ABCB1 MTNAP1 MANSC1 MTHFD1L MCM7 MME FBXO11 LRPPRC PDCD6 PLXNA2 UBE2C
QDPR TMPO C9orf43 STMN1 SIGMAR1 FAAP100 CSE1L SUMO1 REST KDM6A CAB39L CSNK2B GALNT7 LATS1 SUPV3L1 SREBF2 ENDOG SDHAF2 RBM3 CIRSR HRNR FASTKD3
